# Colorectal Adenocarcinoma

Organism: Homo sapiens
Source: miEAA, HMDD precursor

microRNAs (41):
- hsa-mir-31
- hsa-mir-99b
- hsa-mir-21
- hsa-mir-4469
- hsa-mir-96
- hsa-mir-16-1
- hsa-mir-196a-2
- hsa-mir-20a
- hsa-let-7a-3
- hsa-mir-224
- hsa-mir-4770
- hsa-mir-223
- hsa-mir-145
- hsa-mir-143
- hsa-mir-3195
- hsa-let-7a-1
- hsa-mir-135b
- hsa-mir-26b
- hsa-mir-93
- hsa-mir-183
- hsa-mir-135a-1
- hsa-mir-552
- hsa-mir-34a
- hsa-mir-429
- hsa-let-7a-2
- hsa-mir-549a
- hsa-mir-92a-1
- hsa-mir-126
- hsa-mir-16-2
- hsa-mir-196a-1
- hsa-mir-133a-2
- hsa-mir-92a-2
- hsa-mir-17
- hsa-mir-135a-2
- hsa-mir-25
- hsa-mir-4510
- hsa-mir-191
- hsa-mir-192
- hsa-mir-182
- hsa-mir-203a
- hsa-mir-215
